Transcription factor: ATF6 (activating transcription factor 6)
Species: Homo sapiens
Database: ChEA3 tissue library, muscle
Content: genes co-expressed with the factor in samples of this tissue

Co-expressed genes (300):
SRPK2 DNAJC3 EVI5 DNAJB14 STAM2 ATP10D CFAP97 WRN HPS5 RPE UTP25 AKT3 ARPC5 TAF1B MTMR2 KIF2A PTBP3 PIK3C2A CEP290 SSR1 SLC39A9 STT3A RAB22A FNDC3B DTD2
PDZD8 ARFIP1 ANKRD42 XRN2 CDC73 SOCS4 SGTB POGLUT1 TAF2 GTF2H1 AP3B1 AQR PPIL4 KIAA0753 AHI1 DCAF17 COQ10B FAF2 TPR ADAM10 DCAF13 SS18 PGM3 LCA5 TMEM181
TIMM10B CSNK1G3 VPS4B CTTNBP2NL RAB2B ACAP2 ARL13B KIAA1586 VPS41 PIP4K2A SEC23B SEC31A SLC30A7 ODR4 PIBF1 SLC33A1 LZTFL1 GOLGB1 BTBD10 AFF4 TMED10 HSPA13 MANEA WDR11 MIER1
LDAH TCP11L1 PSEN1 PRRC1 RAP1GDS1 RLIM SLC31A1 AGFG1 CCNC ACTR3 RAP1B BBX ARB2A DOCK7 TMOD3 SLC30A6 COPB1 ABI1 THOC2 PIGM ITCH GNAI3 ARFGAP3 TOPORS GFPT1
ZFP69B HEATR1 ATP11B ZCCHC7 MAML2 EML4 MOB1A MAP4K5 YIPF5 ASCC3 PHTF1 AKAP11 TASOR2 NECAP1 ZDHHC13 TTC3 GATC NOL8 SEC23IP TMEM39A RDH11 RIMOC1 TMCO1 SPTLC2 SLC9B2
SMARCAD1 RAB11A UFM1 TMEM263 CLTC NUFIP2 DCTN5 CEP170 ARF4 SEL1L ATR RPGRIP1L TAX1BP1 ZFC3H1 ZMYM1 HACD2 RBBP8 RP2 LMAN1 RBBP9 STX12 PALM2AKAP2 DDX10 NSUN3 EIF5A2
MAPK1IP1L TARS1 ATP7A SRBD1 TASOR GNAQ DYRK3 SACM1L ERP44 IQGAP1 WWC2 SCFD1 AMMECR1 ARID4B SESTD1 ZUP1 SENP1 ROCK1 PAWR DCLRE1C PAFAH1B2 MAN1A2 TMEM87A KLHL9 NCOA7
CALU LUZP1 FER TVP23B GPATCH11 SHOC2 RP11-382A20.3 PDCD10 EDEM1 MAP1B ENTPD7 RFC1 GDI2 VIRMA ZBTB41 GNB4 TMX3 KIF3A TTC14 CEP120 PLPP5 TRIQK BCLAF1 CDK12 ERI1
ATP11C AGPS CAND1 SRP72 PIGK ZFR TRIM44 FKBP14 COPB2 SPRING1 SLC71A1 ARL6 UGCG CAPZA1 TM7SF3 DERL2 CAPRIN1 DPY19L1 ALG8 SPICE1 UGGT1 GOLT1B DDX50 SMC5 VEPH1
TCEA1 ADSS2 COMMD2 CDC42BPA DHX15 PHACTR2 POLH XPOT PUM3 SNX7 SSR3 NCR3LG1 COG6 SEC24A TGIF1 PMS1 BZW1P2 MIS18BP1 PICALM TOM1L1 MAP9 ZNF841 MINPP1 FICD ZFP69
TM9SF2 SDAD1 PDS5A TMTC3 RARS1 YES1 LEMD3 PDE10A GLS TRIT1 MAGOHB COG3 ANKIB1 CMTM6 ATF2 LRRC58 GALNT7 BACH1 HDAC8 ATP6V1A PRPF40A MYO6 CEP162 IRAK4 ABCE1
ZSCAN12 RSF1 SNX14 GNG12 ZNF226 EDEM3 IARS1 PSMD5 GPR135 CANX TBC1D9 ZNF800 PRKACB FNDC3A PDCD6IP NRAS CDK17 UMPS OSTC EMC1 ZBTB21 GOLGA5 TWF1 ZNF699 STK4
